PHPT1 (Homo sapiens): relations recorded in curated interaction databases

PHPT1 interacts with AASDHPPT (BioGRID) [PMID 28675297]; ACY1 (BioGRID) [PMID 35831314]; APEX1 (BioGRID) [PMID 28986522]; ATXN1 (IntAct/BioGRID/HPRD) [PMID 16713569, 32814053]; ATXN1L (BioGRID) [PMID 16713569]; BRD4 (BioGRID) [PMID 32416067]; CDC42 (BioGRID) [PMID 31478661]; DNAJB6 (BioGRID) [PMID 33961781]; DNMT3L (IntAct/BioGRID/HPRD) [PMID 16189514]; ERBB3 (IntAct/BioGRID) [PMID 31980649]; GDPGP1 (BioGRID) [PMID 26344197]; GTF2E2 (IntAct/BioGRID) [PMID 28514442, 33961781]; HNF4A (BIND) [PMID 14988562]; IGBP1 (BioGRID) [PMID 22939629]; IMPA1 (BioGRID) [PMID 26344197]; INS (BioGRID) [PMID 32457219]; KCNN4 (IntAct/DIP) [PMID 18796614]; LRRC1 (BioGRID) [PMID 28675297]; LRRK2 (BioGRID) [PMID 31046837]; MAPK1 (BioGRID) [PMID 28675297]; MAPT (IntAct) [PMID 35063084]; MOB2 (BioGRID) [PMID 35831314]; NUDT9 (BioGRID) [PMID 26344197]; PAICS (BioGRID) [PMID 28675297]; PLPBP (BioGRID) [PMID 26344197].
PHPT1 interacts with PLS3 (BioGRID) [PMID 28675297]; PPEF1 (BioGRID) [PMID 28675297]; PPP1R16A (BioGRID/HPRD) [PMID 16169070]; PRDX4 (BioGRID) [PMID 28675297]; PRKAA1 (BioGRID) [PMID 28675297]; PRKN (BioGRID) [PMID 35256949]; PSME1 (BioGRID) [PMID 22939629]; PTMS (BioGRID) [PMID 22939629]; PTPA (BioGRID) [PMID 26344197]; RAB11FIP5 (BioGRID) [PMID 31536960]; RAB1A (BioGRID) [PMID 26344197]; RAD23B (BioGRID) [PMID 28675297]; RANBP3 (BioGRID) [PMID 22939629]; RBKS (BioGRID) [PMID 26344197]; RIMOC1 (BioGRID) [PMID 28675297]; SAR1B (BioGRID) [PMID 35271311]; TBK1 (BioGRID) [PMID 37506885]; TINF2 (IntAct/BioGRID) [PMID 21044950]; TPM4 (IntAct/BioGRID) [PMID 28330616]; TRAF6 (IntAct) [PMID 17353931]; TRAPPC4 (BioGRID) [PMID 26344197]; TRIM67 (BioGRID) [PMID 36215168]; UBC (BioGRID) [PMID 28190767]; ZPR1 (BioGRID) [PMID 22939629]; ZRANB1 (BioGRID) [PMID 35944360].